# Colon_Solmi08_82genes

Organism: Homo sapiens
Source: GeneSigDB
Tissue: Colon
Study organism: Human
Platform: Custom cDNA Array
Source paper: PMID 18691415, Table5c1

Table 5c. Significantly down-regulated Gb treatment Genes were selected with p-values < 0.05 and a fold change above 2 (Up-regulated) or below «(Down-regulated) in both cell lines. E = Epidermal growth factor 10 nmol/L; Cx10 = cetuximab 10 nmol/L; Gb = gefitinib 1?mol/L.

Genes (73):
SERPINA1, GRHPR, SLC25A31, GNPAT, NACA, TARBP2, TOP2B, NFATC2IP, INA, GNAS, MGAT2, CAPN10, PAX3, APOA5, UBE2E3, ATP5F1A, MCM4, TCOF1, EIF4A2, LAIR2, RAB5C, ITPR3, ARF4, TSKS, BTG1,
CACFD1, PSMB10, VPS4B, YWHAE, MMAB, LAMB3, ADNP, TTC1, EIF4A1, ATP6V1G2, EIF4B, GALR1, ILF2, RPL7A, RAB2A, RSU1, POGK, SCFD1, HSDL1, PTPN22, BPTF, CASP4, DPM1, CDC42BPB, SLC15A2,
SGCG, UGDH, ZMAT2, CSDE1, ADSS2, NFE2L2, ISL1, MRPL3, SGIP1, ULBP3, YWHAZ, RASL12, RGS6, PSMD13, PTPRC, OTUD5, KRT10, MOAP1, TIAL1, HARS1, PCBD2, CDKN3, STAT1
